transient neonatal diabetes mellitus 3
Homo sapiens, Alliance of Genome Resources disease annotations

A transient neonatal diabetes mellitus that has material basis in heterozygous mutation in the KCNJ11 gene on chromosome 11p15.

Identifier: DOID:0061172
Synonyms: TNDM3
Parent terms: is a autosomal dominant disease; is a transient neonatal diabetes mellitus
Evidence codes: IAGP association of genotype and phenotype

Associated genes (1):
- KCNJ11 (potassium inwardly rectifying channel subfamily J member 11): implicated, IAGP
